deviations
Homo sapiens, Harmonizome dataset GeneRIF Biological Term Annotations

Set type: biological term
Association: gene-biological term associations from literature-supported statements describing functions of genes
Measurement: association by literature curation

Genes (16):
IDE RABL2A TWIST1 AGER FGFR3 DROSHA FSHR LGALS3 NF1 CENPE CA2 CRB1 RABL2B TLR4 TNF DRD2
